Organism: Canis lupus familiaris
Source: Gene Ontology annotations
Aspect: molecular function
Evidence codes: IBA biological aspect of ancestor; IEA electronic annotation

Genes annotated directly (5):
- A0A8I3PGW6: enables, IEA; IBA
- COA7 (cytochrome c oxidase assembly factor 7): enables, IBA; IEA
- DNAJC10 (DnaJ heat shock protein family (Hsp40) member C10): enables, IBA; IEA
- ERO1A (endoplasmic reticulum oxidoreductase 1 alpha): enables, IEA; IBA
- PDIA6 (protein disulfide isomerase family A member 6): enables, IBA; IEA

Genes annotated directly: enables, IBA (4):
A0A8I3SBY6, COA6, TXNDC2, TXNDC8

Genes annotated directly: enables, IEA (12):
PDIA2, CCS, ERO1B, PDIA3, PDIA5, TXN, CHCHD4, SCO2, GFER, TMX1, P4HB, GLRX2

Further genes annotated to more specific terms (11):
- CLIC3 (chloride intracellular channel 3)
- LOC119868760 (thioredoxin domain-containing protein 12-like)
- NXN (nucleoredoxin)
- PGK1 (phosphoglycerate kinase 1)
- QSOX1 (quiescin sulfhydryl oxidase 1)
- QSOX2 (quiescin sulfhydryl oxidase 2)
- SELENOT (selenoprotein T)
- TXNDC17 (thioredoxin domain containing 17)
- TXNRD1
- TXNRD2
- TXNRD3

GO term: protein-disulfide reductase activity
Catalysis of the reaction: a protein with reduced sulfide groups = a protein with oxidized disulfide bonds.
Identifier: GO:0015035
Synonyms: peptide disulfide oxidoreductase activity; peptide disulphide oxidoreductase activity; protein disulfide oxidoreductase activity; protein disulfide-oxidoreductase activity; protein disulphide oxidoreductase activity
Parent terms: is a disulfide oxidoreductase activity; is a catalytic activity, acting on a protein
Child terms with annotated genes: flavin-dependent sulfhydryl oxidase activity (3); protein-disulfide reductase (glutathione) activity (3); protein-disulfide reductase [NAD(P)H] activity (7)
